Disease: glycogen storage disease IXC
Species: Homo sapiens
Database: Rat Genome Database disease ontology annotations
Description: A glycogen storage disease IX characterized by autosomal recessive inheritance of hepatomegaly, hypotonia, growth retardation, and liver dysfunction with onset in childhood and improvement of symptoms with age that has material basis in homozygous and compound heterozygous mutation in the PHKG2 gene on chromosome 16p11.
Identifier: DOID:0111043
Synonyms: glycogenosis type 9C; glycogenosis type IXc; glycogen storage disease type 9C; glycogen storage disease type IXc; GSD9C; GSD IXC
Parent terms: is a glycogen storage disease IX; is a autosomal recessive disease
Evidence codes: EXP inferred from experiment; IAGP association of genotype and phenotype

Genes annotated directly (1):
- PHKG2 (phosphorylase kinase catalytic subunit gamma 2): EXP from CTD; IAGP from ClinVar; IAGP from OMIM; 13 more
